InterPro Domains 2019
Organism: Homo sapiens
Source: Enrichr
Each entry lists genes whose proteins contain a domain or belong to a family.

YWHAG, YWHAE, YWHAB, YWHAQ, SFN, YWHAZ, YWHAH (14-3-3 domain)
OAS2, OAS3, OAS1, ILF2, OASL (2-5-oligoadenylate synthetase, N-terminal)
FDX1, FDX2, AOX1, XDH, NDUFS1, SDHB (2Fe-2S ferredoxin-type iron-sulfur binding domain)
EXD2, EXD3, EXOSC10, WRN, EXD1 (3'-5' exonuclease domain)
HSD3B7, SDR42E1, SDR42E2, NSDHL, HSD3B1, HSD3B2 (3-beta hydroxysteroid dehydrogenase/isomerase)
SRD5A3, SRD5A2, TECR, SRD5A1, TECRL (3-oxo-5-alpha-steroid 4-dehydrogenase, C-terminal)
NDUFS8, DPYD, ETFDH, SDHB, ABCE1 (4Fe-4S ferredoxin-type, iron-sulphur binding domain)
ABCG8, ABCG1, ABCG4, ABCG5, ABCG2 (ABC-2 type transporter)
GIMAP1, GIMAP2, GIMAP4, GIMAP5, GIMAP6, GIMAP7, GIMAP8, GIMD1 (AIG1-type guanine nucleotide-binding (G) domain)
APBB1IP, GRB14, RAPH1, GRB10, GRB7 (APBB1IP, PH domain)
ZZEF1, CUL9, CUL7, HECTD3, HERC2, MYCBP2, ANAPC10 (APC10/DOC domain)
BRIP1, DDX11L8, ERCC2, DDX12P, DDX11, RTEL1 (ATP-dependent helicase, C-terminal)
CKMT2, CKM, CKMT1B, CKMT1A, CKB (ATP:guanido phosphotransferase, N-terminal)
CKMT2, CKM, CKMT1B, CKMT1A, CKB (ATP:guanido phosphotransferase, catalytic domain)
ATP6V1A, ATP5F1A, ATP5F1B, ATP6V1B1, ATP6V1B2 (ATPase, F1/V1/A1 complex, alpha/beta subunit, N-terminal domain)
ATP6V1A, ATP5F1A, ATP5F1B, ATP6V1B1, ATP6V1B2 (ATPase, F1/V1/A1 complex, alpha/beta subunit, nucleotide-binding domain)
NSD1, NSD2, NSD3, ASH1L, SETD2 (AWS domain)
ACBD7, ACBD6, ACBD5, ECI2, DBI, ACBD4, ACBD3 (Acyl-CoA-binding protein, ACBP)
LPGAT1, LCLAT1, AGPAT3, AGPAT4, AGPAT5 (Acyltransferase, C-terminal domain)
ADAD2, ADAD1, ADAT1, ADARB1, ADARB2, ADAR (Adenosine deaminase/editase)
MAPDA, AMPD1, AMPD2, AMPD3, ADA, ADA2 (Adenosine/AMP deaminase domain)
ADCY1, ADCY5, ADCY4, ADCY3, ADCY2, ADCY8, ADCY7, ADCY6 (Adenylate cyclase, N-terminal)
ADCY5, ADCY4, ADCY2, ADCY8, ADCY7, ADCY6 (Adenylate cyclase, conserved domain)
PRDX4, PRDX3, PRDX6, PRDX2, PRDX1 (Alkyl hydroperoxide reductase subunit C/ Thiol specific antioxidant)
PGM3, PGM5, PGM2, PGM1, PGM2L1 (Alpha-D-phosphohexomutase, alpha/beta/alpha domain I)
AMY2A, AMY2B, AMY1A, AMY1B, AMY1C (Alpha-amylase, C-terminal domain)
AMY2A, AMY2B, AMY1A, AMY1B, AMY1C, GBE1 (Alpha-amylase/branching enzyme, C-terminal all beta)
DEFA5, DEFA6, DEFA3, DEFA4, DEFA1, DEFA1B (Alpha-defensin)
ALKBH3, ALKBH6, ALKBH5, ALKBH2, ALKBH1, ALKBH8, ALKBH7 (Alpha-ketoglutarate-dependent dioxygenase AlkB-like)
AADACL3, AADACL4, NCEH1, LIPE, AFMID, AADAC, AADACL2 (Alpha/beta hydrolase fold-3)
DARS1, NARS2, KARS1, NARS1, DARS2 (Aminoacyl-tRNA synthetase, class II (D/K/N))
SARS2, TARS3, SARS1, PARS2, TARS1, EPRS1, GARS1, TARS2 (Aminoacyl-tRNA synthetase, class II (G/ P/ S/T))
VARS1, LARS2, LARS1, IARS1, IARS2, VARS2 (Aminoacyl-tRNA synthetase, class Ia)
NFS1, PSAT1, MOCOS, KYNU, SCLY, AGXT (Aminotransferase class V domain)
RHCE, RHBG, RHD, RHAG, RHCG (Ammonium transporter AmtB-like domain)
C4B, C5, C4B_2, C4A, C3 (Anaphylatoxin, complement system domain)
C4B, C5, FBLN2, FBLN1, C4B_2, C4A, C3 (Anaphylatoxin/fibulin)
ANO1, ANO2, ANO7, ANO5, ANO6, ANO3, ANO4 (Anoctamin, dimerisation domain)
BTG4, BTG3, BTG2, BTG1, TOB2, TOB1 (Anti-proliferative protein)
ICA1L, PICK1, ARFIP2, ARFIP1, ICA1 (Arfaptin homology (AH) domain)
